Organism: Caenorhabditis elegans
Source: Gene Ontology annotations
Aspect: biological process
Evidence codes: IMP mutant phenotype

Genes annotated directly (1):
- aaim-1 (Protein aaim-1): involved in, IMP PMID:34994689

GO term: regulation of entry of bacterium into host cell
Any process that modulates the frequency, rate or extent of entry of bacterium into host cell.
Identifier: GO:2000535
Synonyms: regulation of bacterial entry into host cell; regulation of invasion of bacteria into host cell
Parent terms: is a modulation by symbiont of entry into host
Regulates: regulates entry of bacterium into host cell
